# Peptidase family m20 (M20)

Organism: Drosophila melanogaster
Source: FlyBase gene groups

Aminoacylases (AMC) (6):
- CG6465 (uncharacterized protein)
- CG6733 (uncharacterized protein)
- CG17109 (uncharacterized protein)
- CG17110 (uncharacterized protein)
- CG6726 (uncharacterized protein)
- CG6738 (uncharacterized protein)

M20 metalloexopeptidases (M20P) (1):
- Cndp2 (Cytosolic non-specific dipeptidase 2)

Identifier: FBgg0001523
Child terms with annotated genes: Aminoacylases (AMC) (6); M20 metalloexopeptidases (M20P) (1)
